Organism: Homo sapiens
Source: Harmonizome dataset CTD Gene-Disease Associations
Set type: disease
Association: gene-disease associations by manual literature curation
Measurement: association by literature curation

Genes (52):
TNF IFNG HTT BNIP3 ATP13A2 PRKN SNCA NOS2 IL1B SLC31A1 CYP2D6 SLC11A2 HMOX1 IL6 GFAP SOD1 MTOR BCL2 SRC SLC1A2 HEPH APP HIF1A TGFB1 TH
SORT1 GLUL CAT PRL SOD2 GSR SLC1A3 CASP7 PRKCD NFE2L2 NOS1 MT1A PPP1R1B S100B GNRH1 MAPK3 PPARG MAPK1 NFKBIA CASP3 TFRC B2M NAMPT JUN AGT
MAPK9 MAPK8

Set: Manganese Poisoning
Link: http://ctdbase.org/detail.go?type=disease&acc=MESH:D020149
